# immunodeficiency 54

Organism: Drosophila melanogaster
Source: Alliance of Genome Resources disease annotations
Evidence codes: IEA electronic annotation

A NK cell deficiency characterized by severe intra- and extrauterine growth retardation, microcephaly, decreased numbers of CD56(dim) natural killer cells, adrenal insufficiency, and recurrent viral infections that has material basis in homozygous or compound heterozygous mutation in the MCM4 gene on chromosome 8q11.21.

Associated genes (1):
- dpa (disc proliferation abnormal): implicated via orthology, IEA based on MCM4 (Hsa)

Identifier: DOID:0111967
Synonyms: familial isolated natural killer cell deficiency; IMD54; natural killer cell and glucocorticoid deficiency with DNA repair defect; NKCD; NKGCD; primary immunodeficiency due to MCM4 deficiency
Parent terms: is a autosomal recessive disease; is a NK cell deficiency; is a DNA Repair-Deficiency Disorders
